GO term: mRNA localization resulting in post-transcriptional regulation of gene expression
Species: Canis lupus familiaris
Database: Gene Ontology annotations
Description: Any process that modulates the frequency, rate or extent of gene expression after the production of a mRNA transcript by its transport into, or maintenance in, a specific location within the cell.
Identifier: GO:0010609
Synonyms: mRNA localisation resulting in posttranscriptional regulation of gene expression; mRNA localization resulting in posttranscriptional regulation of gene expression; posttranscriptional regulation of gene expression by mRNA localisation; posttranscriptional regulation of gene expression by mRNA localization
Parent terms: is a intracellular mRNA localization; is a post-transcriptional regulation of gene expression
Aspect: biological process
Evidence codes: IEA electronic annotation

Genes annotated directly (1):
- ZNF385A (zinc finger protein 385A): involved in, IEA
